# DG(18:0/0:0/22:5n6)

Organism: Homo sapiens
Source: Harmonizome dataset HMDB Metabolites of Enzymes
Set type: metabolite
Association: protein-metabolite associations by manual literature curation
Measurement: association by literature curation

Genes (108):
PRKCG, TNS2, ROCK2, PLCZ1, AGK, PLCG1, PRKCQ, PLCG2, PNLIPRP2, RAF1, ARHGEF2, PLCE1, DGKI, STAC3, RASSF1, SLC27A1, MOGAT1, CDC42BPB, CEL, GMIP, LPL, DGKG, PNLIP, PLCB3, DGKQ,
RASGRP4, CHPT1, DGAT2, PRKCD, ARAF, PGS1, PLCB1, CIT, MOGAT3, TRPC3, TRPC6, PLPP2, PRKCI, PCYT1A, VAV2, MOGAT2, TRPC7, RAPGEF2, PNPLA4, PNLIPRP3, DGKD, ARHGEF28, PLEKHM3, ARHGAP45, CDIPT,
AWAT2, PRKCB, CDC42BPG, LIPE, PRKCZ, PNPLA2, DGKH, PRKD2, DEF8, PLCD1, SGMS2, PNPLA3, PLEKHM1, DGKE, ARHGAP29, DGKB, UNC13A, PITPNM1, PRKCE, LIPG, VAV3, RASGRP1, KSR2, ROCK1, UNC13C,
GAL3ST1, PLCB4, AKAP13, SGMS1, DGAT1, MYO9B, DGKA, PLPP1, DGKK, PLCD4, AWAT1, RASGRP2, UNC13B, CDS1, PRKD1, KSR1, PRKCH, CDC42BPA, DGAT2L6, PRKCA, PNLIPRP1, PLCD3, PLCB2, PLCH2, DAGLB,
LIPF, LIPC, BRAF, CDS2, PLCH1, PLPP3, PRKD3, DAGLA

Link: http://www.hmdb.ca/metabolites/HMDB56055
